GO term: D-glutamate cyclase activity
Species: Homo sapiens
Database: Gene Ontology annotations
Description: Catalysis of the reaction: D-glutamate = 5-oxo-D-proline + H2O.
Identifier: GO:0047820
Parent terms: is a cyclase activity; is a hydro-lyase activity
Aspect: molecular function
Evidence codes: IBA biological aspect of ancestor; IEA electronic annotation; ISS sequence or structural similarity

Genes annotated directly (1):
- DGLUCY (D-glutamate cyclase): enables, IEA; ISS; IBA
